Gene set: l23
Species: Homo sapiens
Database: Harmonizome dataset GeneRIF Biological Term Annotations
Set type: biological term
Association: gene-biological term associations from literature-supported statements describing functions of genes
Measurement: association by literature curation

Genes (8):
- MDM2 (MDM2 proto-oncogene)
- MRPL23 (mitochondrial ribosomal protein L23)
- NPM1 (nucleophosmin 1)
- P2RX7 (purinergic receptor P2X 7)
- RPL23 (ribosomal protein L23)
- RPL5 (ribosomal protein L5)
- TP53 (tumor protein p53)
- ZBTB17 (zinc finger and BTB domain containing 17)
